Organism: Homo sapiens
Source: Harmonizome dataset KEA Substrates of Kinases
Set type: kinase
Association: substrate-kinase associations from low-throughput or high-throughput phosphoproteomics data
Measurement: association by data aggregation

Genes (17):
- RBL1 (RB transcriptional corepressor like 1)
- FOXM1 (forkhead box M1)
- UBTF (upstream binding transcription factor)
- RB1 (RB transcriptional corepressor 1)
- PELP1 (proline, glutamate and leucine rich protein 1)
- PPP2R1B (protein phosphatase 2 scaffold subunit Abeta)
- CEBPA (CCAAT enhancer binding protein alpha)
- WDR77 (WD repeat domain 77)
- RBL2 (RB transcriptional corepressor like 2)
- FOXO1 (forkhead box O1)
- BRCA1 (BRCA1 DNA repair associated)
- CELF1 (CUGBP Elav-like family member 1)
- GATA4 (GATA binding protein 4)
- RUNX3 (RUNX family transcription factor 3)
- TCF3 (transcription factor 3)
- SMAD3 (SMAD family member 3)
- RASSF1 (Ras association domain family member 1)

Gene list: CDK4
cyclin-dependent kinase 4. The protein encoded by this gene is a member of the Ser/Thr protein kinase family. This protein is highly similar to the gene products of S. cerevisiae cdc28 and S. pombe cdc2. It is a catalytic subunit of the protein kinase complex that is important for cell cycle G1 phase progression. The activity of this kinase is restricted to the G1-S phase, which is controlled by the regulatory subunits D-type cyclins and CDK inhibitor p16(INK4a). This kinase was shown to be responsible for the phosphorylation of retinoblastoma gene product (Rb). Mutations in this gene as well as in its related proteins including D-type cyclins, p16(INK4a) and Rb were all found to be associated with tumorigenesis of a variety of cancers. Multiple polyadenylation sites of this gene have been reported. [provided by RefSeq, Jul 2008] (NCBI Entrez Gene Database, 1019)
Link: http://www.ncbi.nlm.nih.gov/gene/1019
